# PMC3414447 F6

Organism: Homo sapiens
Source: Enrichr library PFOCR Pathways 2023
Set type: genes read from a pathway figure of a published paper
Resource: https://pfocr.wikipathways.org/

Genes (14):
A2M, ABL2, APP, CCL17, EDNRB, FGF1, GRB10, LEF1, MMP14, MMP2, PDGFRB, TCF4, TCF7L2, TYK2

Study: PMC3414447
